Organism: Homo sapiens
Source: Enrichr library DisGeNET
Set type: genes associated with a disease
Resource: https://www.disgenet.org

Genes (15):
- PIK3CD (phosphatidylinositol-4,5-bisphosphate 3-kinase catalytic subunit delta)
- BRAF (B-Raf proto-oncogene, serine/threonine kinase)
- NRAS (NRAS proto-oncogene, GTPase)
- B2M (beta-2-microglobulin)
- TP53 (tumor protein p53)
- AKT1 (AKT serine/threonine kinase 1)
- PIK3CB (phosphatidylinositol-4,5-bisphosphate 3-kinase catalytic subunit beta)
- ERBB2 (erb-b2 receptor tyrosine kinase 2)
- VEGFA (vascular endothelial growth factor A)
- PPP2R1A (protein phosphatase 2 scaffold subunit Aalpha)
- PIK3CA (phosphatidylinositol-4,5-bisphosphate 3-kinase catalytic subunit alpha)
- PIK3CG (phosphatidylinositol-4,5-bisphosphate 3-kinase catalytic subunit gamma)
- HRAS (HRas proto-oncogene, GTPase)
- FBXW7 (F-box and WD repeat domain containing 7)
- ESR1 (estrogen receptor 1)

Set: Serous cystadenocarcinoma ovary
